Organism: Caenorhabditis elegans
Source: WormBase anatomy annotations

Genes expressed here (13):
- B0228.7 (S-methyl-5'-thioadenosine phosphorylase): uncertain, WBPaper00002318
- elt-2 (Transcription factor elt-2): WBPaper00040986; WBPaper00003129
- F22B7.9 (uncharacterized protein): WBPaper00002318
- F53H8.3 (Major facilitator superfamily (MFS) profile domain-containing protein): WBPaper00005281
- gsr-1 (Glutathione reductase, mitochondrial): WBPaper00049591
- hcp-3 (Histone H3-like centromeric protein hcp-3): uncertain, WBPaper00005281
- hlh-2 (Helix-loop-helix protein hlh-2): WBPaper00002826
- med-1 (GATA-type domain-containing protein): WBPaper00004636
- nhr-79 (Nuclear hormone receptor family member nhr-79;Nuclear receptor domain-containing protein): WBPaper00040986; WBPaper00005281
- pha-4 (Defective pharyngeal development protein 4): WBPaper00040986; WBPaper00002565; WBPaper00031983
- rsks-1 (Ribosomal protein S6 kinase beta): WBPaper00005281
- srh-2 (G protein-coupled receptor;Serpentine Receptor, class H): WBPaper00002197
- unc-32 (V-type proton ATPase 116 kDa subunit a 1): WBPaper00002318

Genes expressed here: WBPaper00040986 (37):
dpy-31, ceh-41, nhr-49, mel-28, egl-27, nob-1, hmg-1.2, rbm-26, cdc-5L, pal-1, tbx-9, saeg-2, ges-1, die-1, attf-2, T22C8.3, sup-37, nhr-68, myrf-2, B0310.2, nhr-69, R144.3, tbx-11, ceh-21, lgmn-1,
dhhc-10, elt-6, sma-9, tps-2, lin-13, swsn-7, zip-9, pbrm-1, fkh-4, F16B12.6, lir-2, eef-1A.1

Structure: Epra
embryonic cell
Identifier: WBbt:0006321
Parent terms: is a E lineage cell; is a embryonic cell
